microRNA set: positive regulation of cardiac muscle tissue development (GO:0055025)
Species: Mus musculus
Database: miEAA, GO Annotations indirect mature

microRNAs (18):
mmu-miR-10a-3p, mmu-miR-1199-5p, mmu-miR-3089-5p, mmu-miR-3085-3p, mmu-miR-129-2-3p, mmu-miR-3087-3p, mmu-miR-7b-5p, mmu-miR-380-3p, mmu-miR-7a-5p, mmu-miR-27a-5p, mmu-miR-3064-5p, mmu-miR-129-1-3p, mmu-miR-134-5p, mmu-miR-340-5p, mmu-miR-22-3p, mmu-miR-181a-5p, mmu-miR-9-5p, mmu-miR-1195
